Organism: Homo sapiens
Source: Harmonizome dataset TISSUES Text-mining Tissue Protein Expression Evidence Scores
Set type: tissue
Association: protein-tissue associations from automated text-mining of biomedical literature
Measurement: association by text-mining

Genes (146):
- INS (insulin)
- IRS1 (insulin receptor substrate 1)
- MYOG (myogenin)
- PPP1R3A (protein phosphatase 1 regulatory subunit 3A)
- SLC2A1 (solute carrier family 2 member 1)
- AKT1 (AKT serine/threonine kinase 1)
- INSR (insulin receptor)
- IGF1 (insulin like growth factor 1)
- STK11 (serine/threonine kinase 11)
- MYF5 (myogenic factor 5)
- MYOD1 (myogenic differentiation 1)
- RAMP2 (receptor activity modifying protein 2)
- IRS2 (insulin receptor substrate 2)
- HNRNPH2 (heterogeneous nuclear ribonucleoprotein H2)
- RAMP3 (receptor activity modifying protein 3)
- GRB2 (growth factor receptor bound protein 2)
- PTPA (protein phosphatase 2 phosphatase activator)
- RAMP1 (receptor activity modifying protein 1)
- SLC38A2 (solute carrier family 38 member 2)
- MARCHF8 (membrane associated ring-CH-type finger 8)
- FGF1 (fibroblast growth factor 1)
- ADIPOR1 (adiponectin receptor 1)
- CASQ1 (calsequestrin 1)
- UCP2 (uncoupling protein 2)
- HEBP2 (heme binding protein 2)
- CASQ2 (calsequestrin 2)
- FGFR1 (fibroblast growth factor receptor 1)
- HIRA (histone cell cycle regulator)
- FOXK1 (forkhead box K1)
- ARPP19 (cAMP regulated phosphoprotein 19)
- DGKE (diacylglycerol kinase epsilon)
- HK2 (hexokinase 2)
- FHOD1 (formin homology 2 domain containing 1)
- ATIC (5-aminoimidazole-4-carboxamide ribonucleotide formyltransferase/IMP cyclohydrolase)
- PPARG (peroxisome proliferator activated receptor gamma)
- PHIP (PHIP subunit of CUL4-Ring ligase complex)
- HNRNPH1 (heterogeneous nuclear ribonucleoprotein H1)
- MTOR (mechanistic target of rapamycin kinase)
- CAMKK2 (calcium/calmodulin dependent protein kinase kinase 2)
- FGFR2 (fibroblast growth factor receptor 2)
- REST (RE1 silencing transcription factor)
- KCNN3 (potassium calcium-activated channel subfamily N member 3)
- MBOAT2 (membrane bound glycerophospholipid O-acyltransferase 2)
- PPP6C (protein phosphatase 6 catalytic subunit)
- ADM (adrenomedullin)
- ATP2A1 (ATPase sarcoplasmic/endoplasmic reticulum Ca2+ transporting 1)
- PPP5C (protein phosphatase 5 catalytic subunit)
- PPP3CC (protein phosphatase 3 catalytic subunit gamma)
- SRSF5 (serine and arginine rich splicing factor 5)
- PPP2CB (protein phosphatase 2 catalytic subunit beta)
- ADRB1 (adrenoceptor beta 1)
- PPEF1 (protein phosphatase with EF-hand domain 1)
- SGCB (sarcoglycan beta)
- NISCH (nischarin)
- PPP1CB (protein phosphatase 1 catalytic subunit beta)
- MAGEE1 (MAGE family member E1)
- PPP3CB (protein phosphatase 3 catalytic subunit beta)
- GLUL (glutamate-ammonia ligase)
- PTPN3 (protein tyrosine phosphatase non-receptor type 3)
- UCP3 (uncoupling protein 3)
- PPP1CC (protein phosphatase 1 catalytic subunit gamma)
- PPP3CA (protein phosphatase 3 catalytic subunit alpha)
- FGF8 (fibroblast growth factor 8)
- RXRG (retinoid X receptor gamma)
- DNPH1 (2'-deoxynucleoside 5'-phosphate N-hydrolase 1)
- CDK20 (cyclin dependent kinase 20)
- CALCA (calcitonin related polypeptide alpha)
- PPP4C (protein phosphatase 4 catalytic subunit)
- TBC1D1 (TBC1 domain family member 1)
- GDF7 (growth differentiation factor 7)
- STXBP3 (syntaxin binding protein 3)
- PEA15 (proliferation and apoptosis adaptor protein 15)
- PPP1CA (protein phosphatase 1 catalytic subunit alpha)
- CALCRL (calcitonin receptor like receptor)
- IGF1R (insulin like growth factor 1 receptor)
- MYF6 (myogenic factor 6)
- CHN2 (chimerin 2)
- PPP2CA (protein phosphatase 2 catalytic subunit alpha)
- SLC22A5 (solute carrier family 22 member 5)
- HARS1 (histidyl-tRNA synthetase 1)
- TSPAN8 (tetraspanin 8)
- SGCG (sarcoglycan gamma)
- STX6 (syntaxin 6)
- LPL (lipoprotein lipase)
- CALR (calreticulin)
- ADAM19 (ADAM metallopeptidase domain 19)
- TBC1D4 (TBC1 domain family member 4)
- SLC2A4 (solute carrier family 2 member 4)
- TFAM (transcription factor A, mitochondrial)
- ELAVL4 (ELAV like RNA binding protein 4)
- TGFB1 (transforming growth factor beta 1)
- PHLPP1 (PH domain and leucine rich repeat protein phosphatase 1)
- ADRB2 (adrenoceptor beta 2)
- ADIPOR2 (adiponectin receptor 2)
- TNF (tumor necrosis factor)
- ACTB (actin beta)
- ELAVL1 (ELAV like RNA binding protein 1)
- IAPP (islet amyloid polypeptide)
- MANF (mesencephalic astrocyte derived neurotrophic factor)
- MGAT4C (MGAT4 family member C)
- FBXO32 (F-box protein 32)
- ADCY2 (adenylate cyclase 2)
- SKI (SKI proto-oncogene)
- ZFP36 (ZFP36 zinc finger CCCH-type)
- HMGB3 (high mobility group box 3)
- NR4A3 (nuclear receptor subfamily 4 group A member 3)
- PPARA (peroxisome proliferator activated receptor alpha)
- MYH2 (myosin heavy chain 2)
- AP2B1 (adaptor related protein complex 2 subunit beta 1)
- MB (myoglobin)
- GYG1 (glycogenin 1)
- GRB10 (growth factor receptor bound protein 10)
- NIN (ninein)
- SLC2A5 (solute carrier family 2 member 5)
- SIRT1 (sirtuin 1)
- NEU3 (neuraminidase 3)
- ELAVL2 (ELAV like RNA binding protein 2)
- GDF6 (growth differentiation factor 6)
- CCND3 (cyclin D3)
- NR1D1 (nuclear receptor subfamily 1 group D member 1)
- PTPN2 (protein tyrosine phosphatase non-receptor type 2)
- S100A1 (S100 calcium binding protein A1)
- ADM2 (adrenomedullin 2)
- GRAP2 (GRB2 related adaptor protein 2)
- IGF2 (insulin like growth factor 2)
- IGFBP5 (insulin like growth factor binding protein 5)
- CTSS (cathepsin S)
- PDPK1 (3-phosphoinositide dependent protein kinase 1)
- TFRC (transferrin receptor)
- HOXD13 (homeobox D13)
- SSTR4 (somatostatin receptor 4)
- RBSN (rabenosyn, RAB effector)
- ARSB (arylsulfatase B)
- MCAT (malonyl-CoA-acyl carrier protein transacylase)
- FGFR3 (fibroblast growth factor receptor 3)
- DBT (dihydrolipoamide branched chain transacylase E2)
- DNAH8 (dynein axonemal heavy chain 8)
- DMPK (DM1 protein kinase)
- HK1 (hexokinase 1)
- PSMC6 (proteasome 26S subunit, ATPase 6)
- SAT1 (spermidine/spermine N1-acetyltransferase 1)
- TRDN (triadin)
- PDE4A (phosphodiesterase 4A)
- AVP (arginine vasopressin)
- RORA (RAR related orphan receptor A)
- CDK4 (cyclin dependent kinase 4)

Set: l-6 myoblast cell
Rattus norvegicus skeletal muscle myoblast cell line. The L6 myogenic line was isolated from primary cultures of rat thigh muscle maintained for the first two passages in the presence of methyl cholanthrene. (BRENDA Tissue and Enzyme Source Ontology, BTO_0002809)
